microRNA set: UDP-glucuronic acid transmembrane transporter activity (GO:0005461)
Species: Homo sapiens
Database: miEAA, GO Annotations indirect mature

microRNAs (13):
hsa-miR-19b-3p, hsa-miR-200a-3p, hsa-miR-548aq-3p, hsa-miR-548j-3p, hsa-miR-548aj-3p, hsa-miR-3529-3p, hsa-miR-548am-3p, hsa-miR-548ah-3p, hsa-miR-141-3p, hsa-miR-548x-3p, hsa-miR-548ae-3p, hsa-miR-130b-3p, hsa-miR-744-5p
